Organism: Homo sapiens
Source: SMPDB, Enrichment Map gene sets

Genes (80):
RPS21, RPL13A, RPS6, RPS7, RPS17, RPL34, RPL3, RACK1, RPL23A, RPL32, RPS15A, RPS5, RPL38, RPS15, RPS19, RPL15, RPL36A, RPLP2, RPS14, RPS27, RPL7A, RPS2, RPL37A, RPS11, RPL10,
RPL24, RPS4X, RPL18, RPL26, RPL4, RPL17, RPL5, RPLP1, RPL8, RPS8, RPS23, RPL12, UBA52, RPL39, RPS13, RPL28, RPS25, FAU, RPS29, RPS3A, RPS12, RPL11, RPL14, RPL35, NARS1,
RPL35A, RPL10A, RPS10, RPL27, RPL22, RPL29, RPS9, RPL23, RPS24, RPL36, RPL6, RPL19, RPS18, RPS26, RPL18A, RPL30, RPL41, RPLP0, RPL13, RPS3, RPSA, RPL21, RPS28, RPL37, RPS20,
RPS16, RPL27A, RPL7, RPL9P8, RPL31

Pathway: Protein Synthesis: Asparagine
Identifier: SMP0111854
